Organism: Homo sapiens
Source: GenCC gene-disease validity submissions

Genes (2):
- FLAD1 (flavin adenine dinucleotide synthetase 1): supportive (autosomal recessive, Orphanet) PMID:28433476
- SLC25A32 (solute carrier family 25 member 32): supportive (autosomal recessive, Orphanet) PMID:26933868 PMID:28443623

Disease: multiple acyl-CoA dehydrogenase deficiency, mild type
Identifier: MONDO:0018333
